CB 1P5 UP
Homo sapiens, SignatureDB (Staudt laboratory)

Genes (95):
- AICDA
- ANLN
- ARHGAP19
- ASPM
- AURKA
- BCL7A
- BIRC5
- BUB1B
- TSPOAP1
- CCDC18
- CCNA2
- CCNB1
- CCNB2
- CCNF
- ACKR4
- CDC20
- CDC25B
- CDC25C
- CDCA2
- CDCA3
- CDCA8
- CDK1
- CDKN3
- CENPA
- CENPE
- CENPF
- CEP135
- CEP55
- CEP70
- CKAP2
- CKAP2L
- CKAP5
- CXCR4
- DEPDC1B
- DHFR
- DLGAP5
- DNASE1
- ECT2
- EIF2AK3
- ESPL1
- FOXP1
- G2E3
- GAS2L3
- GCSAM
- GPSM2
- H1-10
- H2BC4
- HJURP
- HMGB3
- HMMR
- HSPA2
- HYLS1
- KIF18A
- KIF18B
- KIF20A
- KIF20B
- KIF23
- KIF2C
- LIG4
- LPP
- MND1
- MYBL1
- NCAPD2
- NCAPG
- NDC80
- NEK2
- NEURL1B
- NUF2
- NUSAP1
- PIF1
- PLK1
- POLH
- PRC1
- PSIP1
- PSRC1
- RACGAP1
- RDM1
- RELL1
- RNF26
- RRM2B
- SGO1
- SGO2
- SMARCA4
- SPAG5
- SPC24
- TACC3
- TCEA1
- TCF3
- TGFBR1
- TOP2A
- TPX2
- TRAM2
- TUBB4B
- UBE2C
- DNAI4
